# Low Grade Serous Carcinoma

Organism: Homo sapiens
Source: Harmonizome dataset DisGeNET Gene-Disease Associations
Set type: disease
Association: gene-disease associations curated from genetic association studies
Measurement: genetic association by data aggregation from genome-wide association and other genetic association studies

Genes (9):
NRAS, CCN2, FLNA, TGFB1, AGR3, TP53, ASNS, BRAF, KRAS

Link: https://www.disgenet.org/browser/0/1/0/C3839184
